Organism: Homo sapiens
Source: Harmonizome dataset HMDB Metabolites of Enzymes
Set type: metabolite
Association: protein-metabolite associations by manual literature curation
Measurement: association by literature curation

Genes (34):
- APOA1 (apolipoprotein A1)
- APOA4 (apolipoprotein A4)
- APOA5 (apolipoprotein A5)
- APOB (apolipoprotein B)
- APOC3 (apolipoprotein C3)
- APOE (apolipoprotein E)
- CD36 (CD36 molecule (CD36 blood group))
- CEL (carboxyl ester lipase)
- CES1 (carboxylesterase 1)
- CETP (cholesteryl ester transfer protein)
- CPT1A (carnitine palmitoyltransferase 1A)
- CPT1B (carnitine palmitoyltransferase 1B)
- CPT2 (carnitine palmitoyltransferase 2)
- DGAT1 (diacylglycerol O-acyltransferase 1)
- DGAT2 (diacylglycerol O-acyltransferase 2)
- LIPA (lipase A, lysosomal acid type)
- LIPC (lipase C, hepatic type)
- LIPE (lipase E, hormone sensitive type)
- LIPF (lipase F, gastric type)
- LIPG (lipase G, endothelial type)
- LPL (lipoprotein lipase)
- MGLL (monoglyceride lipase)
- MOGAT1 (monoacylglycerol O-acyltransferase 1)
- MOGAT2 (monoacylglycerol O-acyltransferase 2)
- MOGAT3 (monoacylglycerol O-acyltransferase 3)
- MTTP (microsomal triglyceride transfer protein)
- P4HB (prolyl 4-hydroxylase subunit beta)
- PLB1 (phospholipase B1)
- PNLIP (pancreatic lipase)
- PNLIPRP1 (pancreatic lipase related protein 1)
- PNLIPRP2 (pancreatic lipase related protein 2 (gene/pseudogene))
- PNPLA3 (patatin like domain 3, 1-acylglycerol-3-phosphate O-acyltransferase)
- PNPLA4 (patatin like domain 4, phospholipase and triacylglycerol lipase)
- SLC27A1 (solute carrier family 27 member 1)

Set: TG(18:3(6Z,9Z,12Z)/22:5(4Z,7Z,10Z,13Z,16Z)/18:3(9Z,12Z,15Z))
Link: http://www.hmdb.ca/metabolites/HMDB53160
